axon part
Homo sapiens, Harmonizome dataset GO Cellular Component Annotations 2015

A part of an axon, a cell projection of a neuron. (Gene Ontology, GO_0033267)

Link: http://amigo.geneontology.org/amigo/term/GO:0033267
Set type: cellular component

Genes (139):
- AAK1 (AP2 associated kinase 1)
- ADCYAP1 (adenylate cyclase activating polypeptide 1)
- ADORA1 (adenosine A1 receptor)
- ADRA2C (adrenoceptor alpha 2C)
- ANK1 (ankyrin 1)
- ANK3 (ankyrin 3)
- AP3D1 (adaptor related protein complex 3 subunit delta 1)
- APC (APC regulator of Wnt signaling pathway)
- AQP1 (aquaporin 1 (Colton blood group))
- ATP6V0D1 (ATPase H+ transporting V0 subunit d1)
- AURKA (aurora kinase A)
- BDNF (brain derived neurotrophic factor)
- BIN1 (bridging integrator 1)
- BOC (BOC cell adhesion associated, oncogene regulated)
- CABP4 (calcium binding protein 4)
- CAD (carbamoyl-phosphate synthetase 2, aspartate transcarbamylase, and dihydroorotase)
- CALCA (calcitonin related polypeptide alpha)
- CCK (cholecystokinin)
- CCL2 (C-C motif chemokine ligand 2)
- CDH1 (cadherin 1)
- CDH8 (cadherin 8)
- CHRM1 (cholinergic receptor muscarinic 1)
- CHRM3 (cholinergic receptor muscarinic 3)
- CNGB1 (cyclic nucleotide gated channel subunit beta 1)
- CNTN2 (contactin 2)
- CNTNAP1 (contactin associated protein 1)
- CNTNAP2 (contactin associated protein 2)
- COBL (cordon-bleu WH2 repeat protein)
- CRH (corticotropin releasing hormone)
- CRHBP (corticotropin releasing hormone binding protein)
- DAB2IP (DAB2 interacting protein)
- DAG1 (dystroglycan 1)
- DAGLA (diacylglycerol lipase alpha)
- DIXDC1 (DIX domain containing 1)
- DLG1 (discs large MAGUK scaffold protein 1)
- DLG2 (discs large MAGUK scaffold protein 2)
- DLG4 (discs large MAGUK scaffold protein 4)
- DPYSL2 (dihydropyrimidinase like 2)
- DRD2 (dopamine receptor D2)
- DRD4 (dopamine receptor D4)
- EEA1 (early endosome antigen 1)
- ELK1 (ETS transcription factor ELK1)
- EPB41L3 (erythrocyte membrane protein band 4.1 like 3)
- EPHA4 (EPH receptor A4)
- ERMN (ermin)
- FKBP1A (FKBP prolyl isomerase 1A)
- FKBP4 (FKBP prolyl isomerase 4)
- GHRH (growth hormone releasing hormone)
- GLUL (glutamate-ammonia ligase)
- GOT1 (glutamic-oxaloacetic transaminase 1)
- GPER1 (G protein-coupled estrogen receptor 1)
- GPM6A (glycoprotein M6A)
- GRIA1 (glutamate ionotropic receptor AMPA type subunit 1)
- GRIK2 (glutamate ionotropic receptor kainate type subunit 2)
- GRIK3 (glutamate ionotropic receptor kainate type subunit 3)
- GRIK4 (glutamate ionotropic receptor kainate type subunit 4)
- GRIK5 (glutamate ionotropic receptor kainate type subunit 5)
- GRIN1 (glutamate ionotropic receptor NMDA type subunit 1)
- GRM4 (glutamate metabotropic receptor 4)
- HCN4 (hyperpolarization activated cyclic nucleotide gated potassium channel 4)
- ILK (integrin linked kinase)
- ITGA2 (integrin subunit alpha 2)
- KCNA1 (potassium voltage-gated channel subfamily A member 1)
- KCNA2 (potassium voltage-gated channel subfamily A member 2)
- KCNAB2 (potassium voltage-gated channel subfamily A regulatory beta subunit 2)
- KCNC1 (potassium voltage-gated channel subfamily C member 1)
- KCNC3 (potassium voltage-gated channel subfamily C member 3)
- KCNC4 (potassium voltage-gated channel subfamily C member 4)
- KCNIP3 (potassium voltage-gated channel interacting protein 3)
- KCNJ11 (potassium inwardly rectifying channel subfamily J member 11)
- KCNQ2 (potassium voltage-gated channel subfamily Q member 2)
- KCNQ3 (potassium voltage-gated channel subfamily Q member 3)
- L1CAM (L1 cell adhesion molecule)
- LMTK1 (lemur tail kinase 1)
- LRRK2 (leucine rich repeat kinase 2)
- MAG (myelin associated glycoprotein)
- MAPK8IP1 (mitogen-activated protein kinase 8 interacting protein 1)
- MAPK8IP3 (mitogen-activated protein kinase 8 interacting protein 3)
- MBP (myelin basic protein)
- MGLL (monoglyceride lipase)
- MYO1D (myosin ID)
- MYOC (myocilin)
- NCMAP (non-compact myelin associated protein)
- NDEL1 (nudE neurodevelopment protein 1 like 1)
- NFASC (neurofascin)
- NMU (neuromedin U)
- NPFF (neuropeptide FF-amide peptide precursor)
- NRCAM (neuronal cell adhesion molecule)
- NTRK2 (neurotrophic receptor tyrosine kinase 2)
- OPHN1 (oligophrenin 1)
- OPRD1 (opioid receptor delta 1)
- OXT (oxytocin/neurophysin I prepropeptide)
- P2RX2 (purinergic receptor P2X 2)
- P2RX3 (purinergic receptor P2X 3)
- P2RX4 (purinergic receptor P2X 4)
- P2RX7 (purinergic receptor P2X 7)
- PACSIN1 (protein kinase C and casein kinase substrate in neurons 1)
- PARD3 (par-3 family cell polarity regulator)
- PFN2 (profilin 2)
- PRKCZ (protein kinase C zeta)
- PRSS12 (serine protease 12)
- PTCH1 (patched 1)
- PTPRN2 (protein tyrosine phosphatase receptor type N2)
- RAB3A (RAB3A, member RAS oncogene family)
- RAB5A (RAB5A, member RAS oncogene family)
- RGS10 (regulator of G protein signaling 10)
- ROBO1 (roundabout guidance receptor 1)
- ROBO2 (roundabout guidance receptor 2)
- SCN1A (sodium voltage-gated channel alpha subunit 1)
- SCN1B (sodium voltage-gated channel beta subunit 1)
- SCN2A (sodium voltage-gated channel alpha subunit 2)
- SCN8A (sodium voltage-gated channel alpha subunit 8)
- SEPTIN5 (septin 5)
- SEPTIN6 (septin 6)
- SEPTIN7 (septin 7)
- SERPINF1 (serpin family F member 1)
- SHTN1 (shootin 1)
- SIRT2 (sirtuin 2)
- SLC18A2 (solute carrier family 18 member A2)
- SLC1A2 (solute carrier family 1 member 2)
- SLC32A1 (solute carrier family 32 member 1)
- SLC9A6 (solute carrier family 9 member A6)
- SNCA (synuclein alpha)
- SNCB (synuclein beta)
- SNCG (synuclein gamma)
- SPOCK1 (SPARC (osteonectin), cwcv and kazal like domains proteoglycan 1)
- SPTBN1 (spectrin beta, non-erythrocytic 1)
- SPTBN4 (spectrin beta, non-erythrocytic 4)
- SRI (sorcin)
- TANC1 (tetratricopeptide repeat, ankyrin repeat and coiled-coil containing 1)
- TBC1D24 (TBC1 domain family member 24)
- TH (tyrosine hydroxylase)
- TNFRSF1B (TNF receptor superfamily member 1B)
- TPX2 (TPX2 microtubule nucleation factor)
- TRPV2 (transient receptor potential cation channel subfamily V member 2)
- TUBB4A (tubulin beta 4A class IVa)
- UCN (urocortin)
- UCN3 (urocortin 3)
- UNC13B (unc-13 homolog B)
